# CD8+ T cell, Kidney, Clear cell renal cell carcinoma

Organism: Homo sapiens
Source: CellMarker 2.0
Tissue: Kidney
Condition: Clear cell renal cell carcinoma

Marker genes (6):
- CCR4 (C-C motif chemokine receptor 4): experiment (PMID 35361264)
- CD69 (CD69 molecule): experiment (PMID 35361264)
- IL7R (interleukin 7 receptor): experiment (PMID 35361264)
- MKI67 (marker of proliferation Ki-67): experiment (PMID 35361264)
- PDCD1 (programmed cell death 1): experiment (PMID 35361264)
- TOX (thymocyte selection associated high mobility group box): experiment (PMID 35361264)

Cell Ontology: CL:0000625
Papers: Decoding the multicellular ecosystem of vena caval tumor thrombus in clear cell renal cell carcinoma by single-cell RNA sequencing. Genome biology 2022 (PMID 35361264)
